Organism: Canis lupus familiaris
Source: Gene Ontology annotations
Aspect: cellular component
Evidence codes: IEA electronic annotation

Genes annotated directly: located in, IEA (7):
- BST1 (bone marrow stromal cell antigen 1)
- EZR (ezrin)
- ICAM5 (intercellular adhesion molecule 5)
- MYH9 (myosin heavy chain 9)
- PIP5K1B (phosphatidylinositol-4-phosphate 5-kinase type 1 beta)
- PSTPIP1 (proline-serine-threonine phosphatase interacting protein 1)
- QTRT1 (queuine tRNA-ribosyltransferase catalytic subunit 1)

GO term: uropod
A membrane projection with related cytoskeletal components at the trailing edge of a cell in the process of migrating or being activated, found on the opposite side of the cell from the leading edge or immunological synapse, respectively.
Identifier: GO:0001931
Synonyms: uropodium
Parent terms: is a plasma membrane bounded cell projection; part of cell trailing edge
Child terms with annotated genes: uropod membrane (1)
